Organism: Canis lupus familiaris
Source: Gene Ontology annotations
Aspect: biological process
Further genes annotated only to more specific terms: 461
Evidence codes: IEA electronic annotation

Genes annotated directly: involved in, IEA (12):
ATG10, ATG7, LOC119868744, LOC119868770, NAE1, SAE1, UBA1, UBA2, UBA3, UBA5, UBA6, UBA7

GO term: protein modification by small protein conjugation
A protein modification process in which one or more groups of a small protein, such as ubiquitin or a ubiquitin-like protein, are covalently attached to a target protein.
Identifier: GO:0032446
Parent terms: is a protein modification by small protein conjugation or removal
Child terms with annotated genes: protein ubiquitination (433); protein sumoylation (19); ISG15-protein conjugation (7); protein urmylation (4); protein neddylation (12); protein ufmylation (6)
